# nephrotic syndrome type 15

Organism: Xenopus laevis
Source: Alliance of Genome Resources disease annotations
Evidence codes: IEA electronic annotation

A familial nephrotic syndrome that has material basis in homozygous or compound heterozygous mutation in the MAGI2 gene on chromosome 7q21.

Associated genes (2):
- magi2.L (membrane associated guanylate kinase, WW and PDZ domain containing 2 L homeolog): implicated via orthology, IEA based on MAGI2 (Hsa)
- magi2.S (membrane associated guanylate kinase, WW and PDZ domain containing 2 S homeolog): implicated via orthology, IEA based on MAGI2 (Hsa)

Identifier: DOID:0080271
Synonyms: MAGI2-RELATED CONDITION; nephrotic syndrome 15; NPHS15
Parent terms: is a autosomal recessive disease; is a familial nephrotic syndrome
